# positive regulation of miRNA-mediated gene silencing

Organism: Xenopus tropicalis
Source: Gene Ontology annotations
Aspect: biological process
Evidence codes: ISS sequence or structural similarity

A process that activates or increases the frequency, rate or extent of gene silencing by a microRNA (miRNA).

Genes annotated directly (1):
- fmr1 (fragile X messenger ribonucleoprotein 1): acts upstream of or within, ISS

Identifier: GO:2000637
Synonyms: positive regulation of gene silencing by miRNA; positive regulation of microRNA-mediated gene silencing
Parent terms: is a regulation of miRNA-mediated gene silencing; is a positive regulation of post-transcriptional gene silencing by RNA
Regulates: positively regulates miRNA-mediated post-transcriptional gene silencing
